# GOBP_POSITIVE_REGULATION_OF_RESPONSE_TO_ENDOPLASMIC_RETICULUM_STRESS

Organism: Homo sapiens
Source: MSigDB 2026.2.Hs, GO biological process

positive regulation of response to endoplasmic reticulum stress

Members (40):
AGR2, APP, ATF6, ATXN3, ATXN3L, BAG6, BAK1, BAX, BBC3, BCAP31, BCL2L11, BOK, CAV1, DAB2IP, DDIT3, ERN1, FCGR2B, HERPUD1, NCK1, NCK2, NFE2L2, PIK3R1, PMAIP1, PTPN1, RNF183,
RNF185, RNFT1, RNFT2, SGTA, SHISA5, SIK2, SIRT1, STUB1, TMEM259, TMEM33, TMX1, UBQLN1, UBQLN2, USP13, XBP1

Exact source: GO:1905898
